GO term: establishment of endothelial barrier
Species: Drosophila melanogaster
Database: Gene Ontology annotations
Description: The establishment of a barrier between endothelial cell layers, such as those in the brain, lung or intestine, to exert specific and selective control over the passage of water and solutes, thus allowing formation and maintenance of compartments that differ in fluid and solute composition.
Identifier: GO:0061028
Parent terms: is a endothelial cell development
Aspect: biological process
Evidence codes: IMP mutant phenotype

Genes annotated directly (1):
- Tsp2A (Tetraspanin 2A): involved in, IMP PMID:26848177
